Neuron, Embryonic heart
Homo sapiens, CellMarker 2.0

Cell Ontology: CL:0000540
Papers: Single cell RNA sequencing approaches to cardiac development and congenital heart disease. Seminars in cell & developmental biology 2021 (PMID 34006454)
Tissue: Embryonic heart
Condition: normal

Marker genes (1):
- SATB2 (SATB homeobox 2): review (PMID 34006454)
